Disease: middle cerebral artery infarction
Species: Homo sapiens
Database: Rat Genome Database disease ontology annotations
Description: NECROSIS occurring in the MIDDLE CEREBRAL ARTERY distribution system which brings blood to the entire lateral aspects of each CEREBRAL HEMISPHERE. Clinical signs include impaired cognition; APHASIA; AGRAPHIA; weak and numbness in the face and arms, contralaterally or bilaterally depending on the infarction.
Identifier: DOID:3525
Synonyms: cerebral infarction, middle cerebral artery; Left Middle Cerebral Artery Infarction; MCA Infarction; MCAO; Middle Cerebral Artery Circulation Infarction; Middle Cerebral Artery Embolic Infarction
Parent terms: is a cerebral infarction; is a cerebral arterial disease
Evidence codes: EXP inferred from experiment; IDA direct assay; IEP expression pattern; IMP mutant phenotype; ISO sequence orthology

Genes annotated directly (205):
- ABCC8: treatment, ISO PMID:23149556; ISO PMID:24602692
- ACE (angiotensin I converting enzyme): treatment, ISO PMID:24471927
- ACE2: ISO PMID:24090950
- ACVR1: ISO PMID:33345977
- ACVR2B: ISO PMID:33763412
- ADORA1: EXP from CTD PMID:23437309
- AGER: EXP from CTD PMID:25446913; ISO PMID:24211797
- AGT: ISO PMID:24090950
- AIFM1: ISO PMID:15181376
- AK1: ISO PMID:16468349
- ALB: treatment, IDA PMID:22227456
- ALOX5: EXP from CTD PMID:19309543
- AP2B1: ISO PMID:19240038
- APAF1: treatment, ISO PMID:24012531
- APOE: ISO PMID:19623195
- APP: treatment, ISO PMID:28963051
- AQP4: treatment, ISO PMID:20815926; ISO PMID:33127515
- ARC: ISO PMID:22645329
- ATF3: EXP from CTD PMID:12374626
- BAD: treatment, ISO PMID:21891976; ISO PMID:22200499
- BAX (BCL2 associated X, apoptosis regulator): treatment, ISO PMID:23143152
- BCAN: ISO PMID:15869933
- BCL2: treatment, ISO PMID:23143152
- BDNF: treatment, ISO PMID:20417695; ISO PMID:28202057; ISO PMID:31927682; 1 more
- BECN1: treatment, ISO PMID:22108007
- BNIP3 (BCL2 interacting protein 3): ISO PMID:17379825
- BNIP3L: ISO PMID:15902200; ISO PMID:21029239
- C1QTNF6: ameliorates, ISO PMID:35322553
- C3: EXP from CTD PMID:23199288; ISO PMID:22103620
- CALCA: treatment, ISO PMID:30531687
- CAMK2A: ISO PMID:14688616
- CASP3: treatment, ISO PMID:21891976; ISO PMID:23143152; ISO PMID:26868427
- CASP6: ISO PMID:26868427
- CASP9: treatment, ISO PMID:26868427
- CCL2: EXP from CTD PMID:12374626
- CCL7: EXP from CTD PMID:12374626
- CD36: treatment, ISO PMID:25216018
- CD86: ISO PMID:19053043
- CDK5: ISO PMID:24920629
- CLDN5: treatment, ISO PMID:24842554
- CREB1 (cAMP responsive element binding protein 1): treatment, ISO PMID:35218623
- CRH: ISO PMID:21741032
- CRP: IDA PMID:15545914
- CRTC1: treatment, ISO PMID:20417695
- CSF3: ISO PMID:15530654 | treatment, IDA PMID:19298757
- CXCL10: IDA PMID:10825390
- CXCL2: EXP from CTD PMID:12374626
- CXCR2: EXP from CTD PMID:25257527
- CXCR3: ISO PMID:10825390
- CYP2E1: ISO PMID:23002367
- DICER1: ISO PMID:26294080
- DNMT1: ISO PMID:11726790
- DNMT3A: ISO PMID:23516428
- DYNLL1: ISO PMID:9522364
- EDN1: EXP from CTD PMID:17197033
- EGR1: ISO PMID:22645329
- EGR2: ISO PMID:22645329
- EGR4: ISO PMID:22645329
- EIF2S1: treatment, ISO PMID:19763736; ISO PMID:23669639
- ELANE: treatment, ISO PMID:10700596
- ENG: ISO PMID:24876084
- EPCAM: ISO PMID:15950761
- EPHB2: ISO PMID:16321245 | treatment, ISO PMID:16321245
- EPN1: ISO PMID:19240038
- EPO: treatment, IDA PMID:20833153; IMP PMID:20547143
- ERCC6 (ERCC excision repair 6, chromatin remodeling factor): ISO PMID:9974119
- F11: ISO PMID:16533887
- F12: ISO PMID:16533887 | treatment, IDA PMID:16533887
- F2: EXP from CTD PMID:29651748
- FADD: treatment, ISO PMID:18950622; ISO PMID:23378241
- FGF2 (fibroblast growth factor 2): treatment, ISO PMID:30531687
- FGF21: EXP from CTD PMID:25257527
- FOS: EXP from CTD PMID:12374626
- GABRA6: EXP from CTD PMID:25257527
- GAP43: treatment, ISO PMID:30531687
- GAPDH: ISO PMID:25882840
- GCH1: treatment, ISO PMID:24956890
- GDNF: treatment, ISO PMID:20468049; ISO PMID:21347705; ISO PMID:28202057; 1 more
- GHRL: treatment, ISO PMID:19352052
- GHSR: ISO PMID:19352052
- GLUL (glutamate-ammonia ligase): ISO PMID:23595285; ISO PMID:24518488 | treatment, ISO PMID:26024074; ISO PMID:26093193
- GRIN1: treatment, ISO PMID:26674869; ISO PMID:30072177
- GRIN2A: treatment, ISO PMID:30072177
- GRIN2B: ISO PMID:30072177
- GRIN3A: treatment, ISO PMID:24141895; ISO PMID:30072177
- GRIN3B: treatment, ISO PMID:30072177
- GRN: treatment, ISO PMID:23972823
- GRPEL1: ISO PMID:12505684
- GSK3B: treatment, ISO PMID:28440874
- GSN: ISO PMID:18234195 | ameliorates, ISO PMID:9927495
- H19 (H19 imprinted maternally expressed transcript): ISO PMID:28203482; ISO PMID:32335212 | ameliorates, ISO PMID:28630232; ISO PMID:31170091; ISO PMID:35322553
- HAMP (hepcidin antimicrobial peptide): ISO PMID:21957487
- HAS2: ISO PMID:11283406
- HDAC2: exacerbates, ISO PMID:32239566
- HDAC4: treatment, ISO PMID:23480850
- HDAC5: treatment, ISO PMID:23480850
- HDAC9: ISO PMID:23480850
- HIF1A: treatment, ISO PMID:21029239
- HMGB1: treatment, ISO PMID:23480850
- HMOX1: treatment, IMP PMID:20888632; ISO PMID:23870531; ISO PMID:24252362
- HP: ISO PMID:22103620
- HSPA4: ISO PMID:17473852; ISO PMID:21709150
- HSPD1 (heat shock protein family D (Hsp60) member 1): EXP from CTD PMID:12374626
- HTRA2: ISO PMID:15306124; ISO PMID:16978742
- HVCN1: ISO PMID:31250553
- ICAM1: EXP from CTD PMID:12374626
- IGF1: EXP from CTD PMID:25257527
- IKBKB (inhibitor of nuclear factor kappa B kinase subunit beta): treatment, ISO PMID:16286924
- IL10 (interleukin 10): ameliorates, ISO PMID:28630232
- IL11: EXP from CTD PMID:25257527
- IL13: ISO PMID:23028794
- IL1B (interleukin 1 beta): EXP from CTD PMID:25257527; ISO PMID:23028794 | ameliorates, ISO PMID:35322553 | treatment, ISO PMID:24916922; ISO PMID:29498696
- IL1RN: treatment, IMP PMID:7790404
- IL22: EXP from CTD PMID:25257527
- IL4 (interleukin 4): ISO PMID:23028794
- IL5: ISO PMID:23028794
- IL6: EXP from CTD PMID:12374626 | treatment, ISO PMID:29498696
- IL6R: ISO from CTD PMID:21940958
- IL6ST: EXP from CTD PMID:21940958
- INA (internexin neuronal intermediate filament protein alpha): ISO PMID:29967576
- INHBA: ISO PMID:33345977
- IREB2: treatment, ISO PMID:39252618
- IRF4 (interferon regulatory factor 4): ISO PMID:25652434
- JUNB: EXP from CTD PMID:12374626
- KCNN4: ameliorates, ISO PMID:21750563; ISO PMID:25477223; ISO PMID:26661208
- LIG3: ISO PMID:17412650
- MAG: treatment, ISO PMID:15678116
- MAPK1: treatment, ISO PMID:27152455; ISO PMID:35218623
- MAPK3: treatment, ISO PMID:27152455; ISO PMID:35218623
- MAPT: ISO PMID:28886009 | treatment, ISO PMID:25903928
- MIR107 (microRNA 107): ISO PMID:26294080
- MIR132 (microRNA 132): ISO PMID:33763412 | treatment, ISO PMID:33763412
- MIR140: ISO PMID:27035554 | ameliorates, ISO PMID:33246036
- MIR19A: ISO PMID:32335212
- MIR210: treatment, ISO PMID:34337881
- MIR29B1 (microRNA 29b-1): exacerbates, ISO PMID:35322553
- MIR494: ameliorates, ISO PMID:31465536; ISO PMID:32239566
- MMP9: EXP from CTD PMID:19309543 | treatment, ISO PMID:24842554
- MT3 (metallothionein 3): ISO PMID:8869568
- MTOR: ISO PMID:24583056 | treatment, ISO PMID:21185267; ISO PMID:23777415
- NAE1: ISO PMID:21386696
- NAMPT: treatment, ISO PMID:28495827
- NCAM1: treatment, IMP PMID:32962079; ISO PMID:29497380
- NEFH: ISO PMID:29967576
- NEFL: ISO PMID:29967576
- NEFM: ISO PMID:29967576
- NFE2L2: treatment, ISO PMID:23880501; ISO PMID:24466583
- NFKBIA: treatment, ISO PMID:21122797
- NGF: EXP from CTD PMID:10408807 | treatment, ISO PMID:29409115
- NGFR: treatment, ISO PMID:22678884
- NOD2: treatment, ISO PMID:24842554
- NOS2: ISO PMID:21959178; ISO PMID:22020035
- NOX1: treatment, ISO PMID:30816157
- NQO1: ISO PMID:21120604 | treatment, ISO PMID:25069640
- NRG1: ameliorates, IDA PMID:30206770 | treatment, IDA PMID:20691195
- NTRK2 (neurotrophic receptor tyrosine kinase 2): ISO PMID:32992173 | treatment, ISO PMID:30981830; ISO PMID:31927682
- OGG1: treatment, ISO PMID:17920569
- PARK7 (Parkinsonism associated deglycase): treatment, IDA PMID:17882163
- PARP1: ISO PMID:21311064; ISO PMID:25882840 | treatment, ISO PMID:23143152; ISO PMID:23801245
- PAWR (pro-apoptotic WT1 regulator): ISO PMID:16403464; ISO PMID:19352052 | treatment, ISO PMID:11323519
- PDGFRA: treatment, ISO PMID:16917016
- PDGFRB: treatment, ISO PMID:16917016
- PLAT (plasminogen activator, tissue type): EXP from CTD PMID:12297567; ISO PMID:14512838
- PLAU: EXP from CTD PMID:11677890
- PLD1: EXP from CTD PMID:12374626
- POLB: ISO PMID:17412650
- PRKCG: IEP PMID:14688616
- PROC: treatment, ISO PMID:24159062
- PTPRZ1: ISO PMID:15869933
- RBFOX3 (RNA binding fox-1 homolog 3): treatment, ISO PMID:30531687
- RELN (reelin): severity, ISO PMID:16438965
- RGMA: treatment, ISO PMID:21840379; ISO PMID:23275173
- RPL28: ISO PMID:16805800
- RUNX1: ISO PMID:24672479
- S100A5: EXP from CTD PMID:25257527
- S100B: ISO PMID:23595285
- SERPINE1: ISO PMID:14512838
- SERPINF1: treatment, ISO PMID:22714093
- SERPINH1: EXP from CTD PMID:12374626
- SHH: treatment, IDA PMID:22324418
- SIRT1: ISO PMID:23600725 | treatment, ISO PMID:23600725
- SLC12A2: IEP PMID:27798271 | treatment, ISO PMID:12535773
- SLC1A2: treatment, ISO PMID:20423712
- SLC2A1: treatment, ISO PMID:9419067
- SLC9A1: treatment, ISO PMID:31250553
- SLPI: treatment, ISO PMID:14500739
- SMO: treatment, ISO PMID:23499832; ISO PMID:23696546
- SMOX: EXP from CTD PMID:30576531
- SNAP91: ISO PMID:19240038
- SOD1: ISO PMID:22133807 | treatment, ISO PMID:22001340
- SOD2: EXP from CTD PMID:21940958
- SPHK2: EXP from CTD PMID:23043544
- STAT3: EXP from CTD PMID:21940958
- TGFB1: ISO PMID:31409163 | ameliorates, ISO PMID:28630232
- TH: ISO PMID:21366664
- TLR2: ISO PMID:29039449 | treatment, ISO PMID:20859668; ISO PMID:24723245
- TLR4: treatment, ISO PMID:20859668; ISO PMID:24723245
- TNF: ISO PMID:15647744 | ameliorates, ISO PMID:28630232; ISO PMID:35322553 | treatment, ISO PMID:24916922; ISO PMID:29498696
- TNFAIP6: EXP from CTD PMID:12374626
- TNFRSF1A: ISO PMID:15647744
- TREM1 (triggering receptor expressed on myeloid cells 1): ameliorates, ISO PMID:32736673
- UPP1: ISO PMID:18457515
- VEGFA: ISO PMID:27035554 | treatment, ISO PMID:29497380; ISO PMID:30531687
- XDH (xanthine dehydrogenase): EXP from CTD PMID:12374626
- XRCC1: ISO PMID:17412650
